GAPDHS (Homo sapiens): relations recorded in curated interaction databases

GAPDHS interacts with ABHD10 (BioGRID) [PMID 33961781]; ACE2 (BioGRID) [PMID 36057605]; ANKH (BioGRID) [PMID 33961781]; AP5B1 (BioGRID) [PMID 33961781]; APOF (BioGRID) [PMID 33961781]; APP (BioGRID) [PMID 21832049]; ARHGAP24 (BioGRID) [PMID 36168627]; ARHGEF16 (BioGRID) [PMID 33961781]; ASCL1 (BioGRID) [PMID 33961781]; ATM (BioGRID) [PMID 33961781]; ATP1B4 (BioGRID) [PMID 33961781]; AURKB (BioGRID) [PMID 31586073]; AVPI1 (BioGRID) [PMID 33961781]; BATF3 (IntAct/BioGRID) [PMID 28514442, 33961781]; BHMT2 (BioGRID) [PMID 33961781]; C12orf50 (IntAct/BioGRID) [PMID 28514442, 33961781]; C19orf44 (IntAct/BioGRID) [PMID 28514442, 33961781]; CBR1 (BioGRID) [PMID 33961781]; CCDC102A (BioGRID) [PMID 33961781]; CCDC127 (BioGRID) [PMID 33961781]; CCDC50 (IntAct/BioGRID) [PMID 28514442, 33961781]; CCDC59 (IntAct/BioGRID) [PMID 28514442, 33961781]; CDA (BioGRID) [PMID 33961781]; CDC6 (BioGRID) [PMID 33961781]; CDK7 (BioGRID) [PMID 36042349].
GAPDHS interacts with CEACAM21 (BioGRID) [PMID 33961781]; CFAP46 (IntAct/BioGRID) [PMID 28514442]; CHMP4C (BioGRID) [PMID 31586073]; CIT (BioGRID) [PMID 31586073]; CKAP5 (BioGRID) [PMID 33961781]; CKMT1A (BioGRID) [PMID 33961781]; CKMT1B (BioGRID) [PMID 33961781]; CLEC12A (BioGRID) [PMID 33961781]; CMTM2 (BioGRID) [PMID 33961781]; COA5 (BioGRID) [PMID 33961781]; COQ8A (IntAct/BioGRID) [PMID 28514442, 33961781]; CSPG5 (BioGRID) [PMID 33961781]; CTH (IntAct/BioGRID) [PMID 28514442, 33961781]; CTSF (BioGRID) [PMID 33961781]; CUL4A (BioGRID) [PMID 32235678]; DARS2 (IntAct/BioGRID) [PMID 28514442, 33961781]; DCP2 (IntAct/BioGRID) [PMID 26186194, 28514442, 33961781]; DDX20 (IntAct/BioGRID) [PMID 28514442, 33961781]; DNAJB5 (BioGRID) [PMID 33961781]; DNAJC15 (BioGRID) [PMID 33961781]; DPPA4 (BioGRID) [PMID 33961781]; DSN1 (BioGRID) [PMID 33961781]; DYM (BioGRID) [PMID 33961781]; DYNLT5 (BioGRID) [PMID 33961781]; ELAVL2 (BioGRID) [PMID 33961781].
GAPDHS interacts with ELOVL2 (BioGRID) [PMID 33961781]; EPHB6 (IntAct/BioGRID) [PMID 35384245]; FAM117B (IntAct/BioGRID) [PMID 28514442, 33961781]; FBXO15 (BioGRID) [PMID 33961781]; FECH (BioGRID) [PMID 33961781]; FERRY3 (BioGRID) [PMID 33961781]; FOXS1 (BioGRID) [PMID 33961781]; FZR1 (BioGRID) [PMID 33306668]; GALNT16 (IntAct/BioGRID) [PMID 28514442, 33961781]; GAPDH (IntAct/BioGRID) [PMID 26186194, 28514442, 33961781]; GDE1 (IntAct/BioGRID) [PMID 26186194, 28514442, 33961781]; GLRB (BioGRID) [PMID 33961781]; GPX8 (IntAct/BioGRID) [PMID 26186194, 28514442, 33961781]; GRIA1 (BioGRID) [PMID 33961781]; H1-4 (BioGRID) [PMID 33961781]; HSPA5 (BioGRID) [PMID 36042349]; HSPB8 (IntAct/BioGRID) [PMID 32707033]; HYAL4 (IntAct/BioGRID) [PMID 28514442, 33961781]; ICA1 (BioGRID) [PMID 33961781]; IL15 (BioGRID) [PMID 33961781]; INSL3 (IntAct/BioGRID) [PMID 26186194, 28514442, 33961781]; ISX (BioGRID) [PMID 33961781]; ITK (IntAct/BioGRID) [PMID 28514442, 33961781]; KCNA10 (IntAct/BioGRID) [PMID 28514442, 33961781]; KLC3 (BioGRID) [PMID 33961781].
GAPDHS interacts with KLRF1 (IntAct/BioGRID) [PMID 26186194, 28514442, 33961781]; L3MBTL4 (IntAct/BioGRID) [PMID 24981860]; LETM2 (BioGRID) [PMID 33961781]; LINGO2 (IntAct/BioGRID) [PMID 28514442, 33961781]; LMAN1 (BioGRID) [PMID 33961781]; LPAR6 (BioGRID) [PMID 33961781]; LRRC37A2 (BioGRID) [PMID 33961781]; LRRTM3 (BioGRID) [PMID 33961781]; MAFF (IntAct/BioGRID) [PMID 26186194, 28514442, 33961781]; MDM2 (IntAct) [PMID 17373842]; MEIOB (IntAct/BioGRID) [PMID 26186194, 28514442, 33961781]; MFSD5 (IntAct/BioGRID) [PMID 28514442, 33961781]; MGST3 (IntAct/BioGRID) [PMID 28514442, 33961781]; MKRN1 (BioGRID) [PMID 33961781]; MRPS18B (BioGRID) [PMID 33961781]; NCAPD3 (IntAct/BioGRID) [PMID 28514442, 33961781]; NDUFAF8 (BioGRID) [PMID 33961781]; NIPSNAP3A (BioGRID) [PMID 33961781]; NMRAL1 (BioGRID) [PMID 31796584]; NOL7 (BioGRID) [PMID 33961781]; NPIPB6 (BioGRID) [PMID 33961781]; NTHL1 (IntAct/BioGRID) [PMID 17353931]; NUSAP1 (IntAct/BioGRID) [PMID 26186194, 28514442]; ODF2L (IntAct/BioGRID) [PMID 28514442, 33961781]; OR12D3 (BioGRID) [PMID 33961781].
GAPDHS interacts with OR4E2 (BioGRID) [PMID 33961781]; PCBP3 (BioGRID) [PMID 33961781]; PCDHGA7 (BioGRID) [PMID 33961781]; PCDHGC3 (BioGRID) [PMID 33961781]; PDYN (BioGRID) [PMID 33961781]; PHACTR4 (IntAct/BioGRID) [PMID 28514442, 33961781]; PHAF1 (BioGRID) [PMID 33961781]; PRC1 (BioGRID) [PMID 31586073]; PRDM16 (IntAct/BioGRID) [PMID 24981860]; PROK2 (BioGRID) [PMID 33961781]; PSG11 (IntAct/BioGRID) [PMID 26186194, 28514442, 33961781]; PTPN20 (IntAct/BioGRID) [PMID 28514442]; PURG (BioGRID) [PMID 33961781]; RAB32 (BioGRID) [PMID 33961781]; RABGEF1 (BioGRID) [PMID 33961781]; RASGEF1B (IntAct/BioGRID) [PMID 28514442, 33961781]; RBM39 (BioGRID) [PMID 28302793]; RNF40 (BioGRID) [PMID 33961781]; RNFT1 (BioGRID) [PMID 33961781]; S100A7L2 (BioGRID) [PMID 33961781]; SAMD7 (IntAct/BioGRID) [PMID 26186194, 28514442, 33961781]; SECTM1 (BioGRID) [PMID 33961781]; SFRP4 (BioGRID) [PMID 33961781]; SH3BP4 (IntAct/BioGRID) [PMID 18654987]; SLC25A18 (BioGRID) [PMID 33961781].
GAPDHS interacts with SLC25A52 (BioGRID) [PMID 33961781]; SLC39A11 (IntAct/BioGRID) [PMID 28514442, 33961781]; SLC45A2 (BioGRID) [PMID 26186194, 33961781]; SLC5A2 (IntAct/BioGRID) [PMID 26186194, 28514442, 33961781]; SNX29 (BioGRID) [PMID 33961781]; SOX2 (BioGRID) [PMID 34732716]; SPG21 (BioGRID) [PMID 33961781]; SPZ1 (IntAct/BioGRID) [PMID 26186194, 28514442, 33961781]; SRBD1 (BioGRID) [PMID 33961781]; SRSF5 (BioGRID) [PMID 33961781]; SUMO1P1 (BioGRID) [PMID 33961781]; SWSAP1 (IntAct/BioGRID) [PMID 28514442, 33961781]; SYNCRIP (BioGRID) [PMID 33961781]; TAP1 (BioGRID) [PMID 33961781]; THAP1 (IntAct/BioGRID) [PMID 26186194, 28514442, 33961781]; TMEM161B (BioGRID) [PMID 33961781]; TMEM220 (IntAct/BioGRID) [PMID 28514442, 33961781]; TMEM38B (BioGRID) [PMID 33961781]; TMLHE (BioGRID) [PMID 33961781]; TP53 (BioGRID) [PMID 31152661]; TRA2A (IntAct/BioGRID) [PMID 26186194, 28514442, 33961781]; TRIM37 (BioGRID) [PMID 33194618]; TRIP6 (IntAct/BioGRID) [PMID 26186194, 28514442, 33961781]; TRPT1 (BioGRID) [PMID 33961781]; TUT1 (BioGRID) [PMID 33961781].
GAPDHS interacts with UBA5 (IntAct/BioGRID) [PMID 28514442, 33961781]; ULK3 (BioGRID) [PMID 33961781]; UNKL (BioGRID) [PMID 33961781]; ZDHHC23 (IntAct/BioGRID) [PMID 28514442, 33961781]; ZMYND19 (IntAct/BioGRID) [PMID 32296183]; ZNF576 (BioGRID) [PMID 33961781]; ZNF623 (BioGRID) [PMID 33961781]; ZNF664 (BioGRID) [PMID 33961781]; ZNF684 (IntAct/BioGRID) [PMID 28514442, 33961781]; ZNF74 (BioGRID) [PMID 33961781]; ZNF780A (BioGRID) [PMID 33961781]; ZP2 (IntAct) [PMID 23355646]; ZP3 (IntAct) [PMID 23355646]; ZP4 (IntAct) [PMID 23355646]; ZSCAN5A (BioGRID) [PMID 33961781].